# Axon

Organism: Homo sapiens
Source: Harmonizome dataset COMPARTMENTS Text-mining Protein Localization Evidence Scores 2025
Set type: cellular component
Association: protein-cellular component associations from automated text-mining of biomedical literature
Measurement: association by text-mining

The long process of a neuron that conducts nerve impulses, usually away from the cell body to the terminals and varicosities, which are sites of storage and release of neurotransmitter. (Gene Ontology, GO_0030424)

Genes (1000):
TAC1 NGF BDNF TRPV1 PVALB PRG2 SLC17A6 SLC17A7 GAP43 SEMA3A SYP SYN1 TRPA1 NTN1 NPY CALB1 MAG TH NFASC SST NTRK2 SH2D3C CNTNAP1 GFAP SCN8A
LGALS4 RBFOX3 GAD1 NTF3 SLC32A1 APP PXDNL NTRK1 CALB2 SCN10A GAD2 SYN2 NEFH SYN3 FOS NEFL MAPT CNTF KNG1 ANK3 FBF1 AKT1 AIF1 P2RX3 OLIG2
DPYSL2 SCN9A TRPM8 RHOA RIC8B KCNA1 IL1B NGFR OXT UCHL1 SCN2A CNTN2 OMG SLC18A3 KCNA2 IL6 EFNA5 NRG1 METAP2 GRIA1 ROBO2 NRXN1 POMC NTF4 NRCAM
CRH GRIN2B SCN1A CREB1 TNF SYT1 GAPDH SNCA CDK5 CDC42 MAP1B RTN4 RTN4R EPHA1 INS NES SNAP25 PDYN GPHN CALM3 FMR1 TARDBP SOD1 IGF1 SHH
SPTBN4 MOG CNTNAP2 MTOR VAMP2 PRKACB PLXNA1 KCNQ2 SLC6A3 RELN PRKACG SEMA3F NTRK3 CALML6 CALML4 CALML3 CALML5 NRXN2 SARM1 L1CAM CACNA1A SCN11A SV2A SLC17A8 GSK3B
THY1 S100B ROBO1 EFNA2 GRIN2A NMNAT2 SOX10 EPHA4 JUN CACNA1B SLC1A2 PTPRS SLIT3 ACHE EFNB3 POU4F1 CFL2 STMN2 CASP3 LINGO1 KCNA3 ISL1 PLP1 EGF CAMK2A
TGFB1 PIK3CG PAX6 TRPV4 NEFM PLXNA4 HCRT ANK1 PIK3CB NRP1 MYH14 MRGPRD ROBO3 PIK3CA KIF1A SLIT2 EFNA3 FN1 SLC18A2 NLGN1 P2RX2 NCAM1 EFNA4 GRIA2 DCX
DBH SLC6A1 EFNB2 PTEN OPRM1 TUBB3 SLC12A5 EFNB1 PIEZO2 SRC SLC1A3 HTR1A PLXNA3 CNTN1 KCNQ3 GRM1 EGR2 IL10 DRD2 EFNA1 FYN FUS FGF8 MAPK3 KCNC1
BACE1 PRKCG AGRN SLC6A5 CTNNB1 SLC6A4 APOE ANK2 CDH2 SCN3A ADCYAP1 SEMA6A NLGN2 SPAST IFNG GRM5 OMP OPN4 NLGN3 KCNB1 MAPRE3 CD4 DISC1 CCL2 NMNAT1
CDH17 NTS SYT2 UNC13B NANOS1 NEUROG2 DNAH8 ASIC3 FGF17 RBPMS ELAVL3 CX3CR1 SEMA3E OLIG1 NEO1 TRPV3 SEMA3B NEUROD1 MAOA IL1A EMX1 TBR1 HTR1B FGF10 GRIA4
RIMS1 FGF9 FGF22 GLDN SNPH FGF7 SOX2 BCAN NLGN4X MAOB FGF3 HOMER1 STAT3 PSEN1 KLC1 CD8A FGF4 ATF3 FGF18 LIMK1 FGF20 CD68 PDGFRA FGF5 TRPV2
GJD2 FGF6 FGF16 POU4F2 PLXNA2 SHANK3 DAGLA EPHB2 DCC IL4 FGF13 GAN MECP2 CBLN1 UNC5B ASCL1 GJB1 EPHB1 EGFR SEMA3C LEP AGRP CRHR1 HTR2A NEUROG1
CTBP2 NRP2 SDF4 GFRA1 CALCA VSX2 UNC5A CACNA1H MYC SMN1 PRKCA GRM2 SEMA4D SLC12A2 UNC5C SEMA5A SEMA7A MAPK8IP3 GNRH1 RABIF FOXP2 MMP9 BCL2 LOX PLXND1
HTR3A PFN1 ATOH7 CACNA1C EDN1 SPTBN1 MNX1 TP53 DPYSL3 TLR4 ENO2 CX3CL1 PIK3C3 ITGAM GRIK1 STXBP1 TAC3 CELSR3 PLXNB1 PINK1 TREM2 ASIC2 AGXT MYO5A KLC3
CXCL12 KIF5A SMN2 CAV2 ISL2 UCMA PTPRZ1 NRTN FXR2 GRM6 ITPR1 PRX CACNA1D VASP PENK DRD1 STX1A KCNA4 SLC6A2 KIF5C RAB5A COMT SEMA3D ADRB2 ELAVL4
ESR1 SLC1A6 ERC1 NAV1 LRRK2 DHX34 KCNJ2 KCND2 KCNK2 PTGS2 FEZF2 PPP1R1B GFRA3 ERBB4 CRMP1 GALC UNC13A GCG DCTN1 PRNP NTNG2 PTPRC SOX11 BCHE NKX2-2
TRIM46 SYNJ1 RAB11A ATOH1 FXR1 MGLL CNTN4 GFRA2 SHANK2 TRH YWHAQ KCNJ10 OXTR PRKN CTTN KIF5B SLC1A1 RNMT GLB1 KCNK4 PNOC DNTT INA HCLS1 NCAN
KLC4 SNCG CALCB WNT5A CXCL8 GHRL TRPC5 CYCS DDC RYK EPHA5 FOXG1 DBN1 CARTPT GLUL BIN1 KCNC3 PCDH11X SPTAN1 NLGN4Y MAPK8IP1 PLAT MFN2 EARS2 TRPC3
RGMA CACNA1E ACAN RAMP1 CD44 STMN1 CXCR4 KCTD11 GJA1 TACR3 SATB2 MPZL1 P2RY12 EPRS1 CACNA1G RAB3A LIF GNAQ SHTN1 GRIN2C CADM4 POU3F1 FGF14 PMCH VIPR2
ACE IL2 SLC30A3 UBE4B AVIL IGDCC3 OTX2 KCNMA1 WASF1 SCN4A RHOT1 ESR2 WNT7A GRM7 PXMP2 IL13 IL31 GRIN2D SEMA6D MYRF DBX1 HSPA4 TRPM3 WAS CAMK4
SIRT1 ADORA2A TRPC1 PFN3 PFN4 EPHA3 EGR1 LHX6 NDEL1 PHOX2B NTSR1 EPHA7 HDAC6 TIAM1 SYT4 NFKB1 LAMP1 ADD2 SLC6A11 SLC6A13 TACR2 MAPK8 GRIA3 MOBP PLEK2
ADD1 CADM1 FABP7 PLEK SCN5A MSN SORT1 KIF3A HTR2C SYT7 TSC2 RAPSN HIF1A BHLHE22 ADAM22 GRIK5 PEMT PTN DNM1 CRHR2 LGI1 NPY2R WNT1 TRAK1 BMP4
SOCS3 ITPR3 NGEF GRM4 CNTN6 LHX2 SNAPIN RTN4RL1 PAX2 KCNC4 KDR HTR1D CAV1 ADD3 ARRB2 RDX WASL TRPC4 CCR2 GNAO1 DRAXIN RTN4RL2 PIEZO1 GRM3 OCM
NRN1 BASP1 NF1 AVPR2 CCL5 KCNA6 VAMP1 TJP1 EZR GSR LHX3 NKX2-1 CUX1 TPH2 ERBB3 SYNGAP1 PICK1 KARS1 NKX6-2 PSEN2 PARK7 FBN2 PECAM1 DOCK7 RCVRN
KLF4 GRPR RAPGEF4 NEUROD6 KIRREL2 KCNAB2 RPS6KB1 UBE3A FGFR1 LRTOMT FSCN1 DNM1L CSF1R CALCRL RYR1 KALRN LMX1B ETV1 TMEM119 POU3F2 CHL1 RET ERBB2 KLF7 KCNQ5
RAPGEF3 KCND3 DES MARCKS ADAM10 PTF1A ARR3 PRL CCL3 CAMK2G BMP7 CXCL10 CACNA1F ATXN2 PLXNC1 BAX COPS3 IGF2BP1 ALS2 PPARG DLG1 DPYSL5 ATXN1 ALDH1L1 ENTHD1
BRSK2 LHB INSR AMPH TLR2 SYNPR PPFIA3 NECTIN1 RYR2 POU4F3 PRKG1 NAPEPLD GDAP1 MAP3K12 TPH1 DVL1 DLK1 SHANK1 HRH3 CA4 WNT3A KISS1 P2RX1 ICAM1 NR4A2
P2RX4 CSF2 CSPG4 CADM3 KCNJ6 ZIC2 PPARGC1A EOMES KCNB2 NANOS3 BRSK1 PYY GRM8 CPLX1 KRT76 CACNG2 ULK1 IL18 SLCO6A1 ERLN TRPC6 GABBR2 ARC HSPG2 LRP8
STK11 FGF1 EIF4E GJC2 IGLL5 TLX3 RARS1 IFNB1 HDAC9 ARRB1 RRAS GLI1 NFKBIZ MICAL1 ADORA1 ITGB1 TFRC ATP12A VCL SEMA5B TNFRSF19 CLDN11 ATP4A KIF21A KIF1B
CAMK2B NEUROD2 HSP90AA1 MYO5B UNC5D SYNJ2 PTK2 CTRL SOX9 HMOX1 SH3GL2 PLXNB2 DICER1 CDH8 KCNK10 MC4R HNRNPR SYBU SIGMAR1 MEGF10 DLX5 NTN4 NMNAT3 DAG1 CHRM1
PLCB4 POTEF CSF1 MYO5C GPR55 DSCAML1 DLX2 KIF17 GRIN3A BECN1 GRIK4 CLU C4A GSN HSP90AB1 IL5 MRC1 CLIP1 EN1 KCNC2 VIPR1 DOCK1 ATAT1 DLX1 ANOS1
SCN4B TAMALIN CD34 DYNC1H1 HES5 KITLG GLP1R SQSTM1 PPFIA1 IL31RA NRXN3 H3C7 EPB41 ATG7 POU5F1 VAPB RAPH1 NUMBL CAV3 KIT CYFIP1 PXDN S100G TRPM1 SOX1
DOK7 H3C13 H3-5 H3-7 OPTN FOXP1 H3-4 REEP1 DYRK1A CXCL1 RORB HSPA8 TRIM9 LRRC4B MMP2 CNTN5 SH3TC2 ARF6 EPHB3 KIF13B TRPM5 SEMA3G GBX2 FZD9 HTR2B
EMX2 IL33 SCN1B TINAGL1 ADRB3 PCP4 TMTC1 SCT MAPK1 LHX1 GRIK3 EIF2AK3 GJB6 SPTBN2 SCGN VCP KIRREL3 CNGA2 NUMB STX1B ROCK2 NR3C1 ROBO4 ACE2 IGF1R
NPY1R DMD ALDH7A1 SIX3 HBEGF LRRC4 ID2 RHEB MAP2K1 PLXNB3 LGALS12 SNAP91 EDNRB CPEB1 VAMP7 ACTG1 PDE4A KCNK18 RHOG SIRT2 TLN1 CTSD TRAK2 GSK3A CHODL
NOG BCL2L1 BSN SV2B APLP1 HCN4 SLC1A7 SIM1 DAGLB ERVW-1 ATG5 GPX5 LRRTM2 SCG2 PNPLA6 GPX3 TSPO APBB1 TENM3 TUBA1A ITSN1 SCIN TENM4 DLGAP1 TLN2
HPRT1 IGF2 KCNQ4 ADGRG6 VCAM1 CTSS PANX1 MMP3 MMEL1 GRN LGI4 PAX3 APLP2 GPX7 TIMP1 UGT8 HSPB1 VANGL2 SPARCL1 GABRB3 FIGN ITGAX FLNA SPRR1A HDAC1
C1QL1 NCS1 NOTCH1 HSPB3 GABRA1 GPX2 GPX6 TAFA4 GPX8 GPR17 CRX TRIM32 PDE5A LSAMP P2RY6 GABRA2 PSPN CCKAR FLRT3 ARL5B PDGFRB JAK2 SPG11 SMOX MFN1
TENM2 CKB CBLN2 PITX3 SLC16A1 LMX1A TNFRSF1A CUX2 S100A6 CASP6 PLG TNFRSF21 VDAC1 ABLIM1 STIM1 P2RY2 VCAN RAB8A C3 PLAAT5 RPS6KB2 KCNH1 HRH4 ADCY8 CHN1
CSF3 NFE2L2 OPN1LW THBS1 UBQLN2 MAPK14 NT5E HCRTR1 ROCK1 MCF2 JAG1 FURIN WNT3 ICAM5 DRD4 CDH9 ADAM17 SNCB PHF1 RBFOX1 PLS3 UNC13C FIS1 NF2 RHOQ

Link: http://amigo.geneontology.org/amigo/term/GO:0030424
